# 46,XY sex reversal 2

Organism: Rattus norvegicus
Source: Alliance of Genome Resources disease annotations
Evidence codes: IEA electronic annotation

A 46 XY sex reversal characterized by an XY karyotype, phenotypically female genitalia and failure to develop secondary sexual characteristics at puberty including menstruation that has material basis in hemizygous duplication of the NR0B1 gene on chromosome Xp21.2.

Associated genes (1):
- Nr0b1 (nuclear receptor subfamily 0, group B, member 1): implicated via orthology, IEA based on NR0B1 (Hsa)

Identifier: DOID:0111777
Synonyms: 46XY sex reversal 2, dosage-sensitive; 46,XY sex reversal, DAX1-related; dosage-sensitive sex reversal; DSS; SRXY2
Parent terms: is a X-linked monogenic disease; is a 46,XY complete gonadal dysgenesis
